GO term: interleukin-7 receptor activity
Species: Xenopus tropicalis
Database: Gene Ontology annotations
Description: Combining with interleukin-7 and transmitting the signal from one side of the membrane to the other to initiate a change in cell activity.
Identifier: GO:0004917
Synonyms: IL-7 receptor activity; IL-7R
Parent terms: is a cytokine receptor activity
Aspect: molecular function
Evidence codes: IBA biological aspect of ancestor

Genes annotated directly (1):
- il7r (interleukin 7 receptor): enables, IBA
